Relations of Homo sapiens KRTCAP3 in curated interaction databases, through Pathway Commons

KRTCAP3 interacts with ADGRL3 (BioGRID) [PMID 33961781]; ATP12A (BioGRID) [PMID 33961781]; ATP6V0A2 (BioGRID) [PMID 33961781]; CD47 (BioGRID) [PMID 33961781]; FITM2 (BioGRID) [PMID 33961781]; FNDC9 (IntAct/BioGRID) [PMID 32296183]; FUT8 (BioGRID) [PMID 33961781]; FZD2 (BioGRID) [PMID 33961781]; GOLGA5 (BioGRID) [PMID 33961781]; GOLPH3 (BioGRID) [PMID 33961781]; GOLPH3L (BioGRID) [PMID 33961781]; GOSR1 (BioGRID) [PMID 33961781]; GOSR2 (BioGRID) [PMID 33961781]; GPRC5B (BioGRID) [PMID 33961781]; KIAA2013 (BioGRID) [PMID 33961781]; KLRG2 (BioGRID) [PMID 33961781]; MEOX2 (BioGRID) [PMID 32296183]; MFSD8 (BioGRID) [PMID 33961781]; MSMO1 (BioGRID) [PMID 33961781]; NR3C1 (BioGRID) [PMID 27803151]; REEP5 (BioGRID) [PMID 33961781]; REEP6 (BioGRID) [PMID 33961781]; SLC22A23 (BioGRID) [PMID 33961781]; SMCR8 (BioGRID) [PMID 33961781]; TMEM186 (BioGRID) [PMID 33961781].
KRTCAP3 interacts with TMX4 (BioGRID) [PMID 33961781]; TSPAN15 (BioGRID) [PMID 33961781]; TSPAN3 (BioGRID) [PMID 33961781]; TTYH3 (BioGRID) [PMID 33961781]; VAMP3 (BioGRID) [PMID 33961781]; WDR41 (BioGRID) [PMID 33961781]; ZDHHC13 (BioGRID) [PMID 33961781]; ZDHHC18 (BioGRID) [PMID 33961781].